POLR3H (Homo sapiens): relations recorded in MSigDB transcription factor motif sets

POLR3H has its expression controlled by ELK1; RFX1; SP1.